primaquine diphosphate
Homo sapiens, DSigDB

Evidence: text mining of abstracts

Genes named with it (4):
- HBG2 (hemoglobin subunit gamma 2): PMID 24224488, 21172735, 24189254, 22330256, 21112258, 23412873
- HBB (hemoglobin subunit beta): PMID 22252800, 23175563, 24224488, 24189254, 24165179, 24913169
- POTEM (POTE ankyrin domain family member M): PMID 22704709, 21329302, 24465196, 20497536, 21735431, 22216359
- UBL4A (ubiquitin like 4A): PMID 21340422, 21141892, 22998791, 23714236, 20348496, 24228846
